Organism: Danio rerio
Source: FishEnrichr
Each entry lists genes linked to the term through PubMed papers that mention both.

## forebrain development (GO:0030900)
Genes: pth4, 192346, gper1, gdf6a, bsx

## forebrain morphogenesis (GO:0048853)
Genes: kctd13, dre-mir-9-1, pth4, vegfaa, lef1, gper1, gdf6a

## forebrain neuron development (GO:0021884)
Genes: dre-mir-9-1, pth4, otpb, vegfaa, lef1, otpa

## forebrain neuron differentiation (GO:0021879)
Genes: dre-mir-9-1, pth4, vegfaa, lef1, casp8, rtn4b

## gamma-aminobutyric acid biosynthetic process (GO:0009449)
Genes: dlx1a, dlx5a, dlx2a, dlx6a, aldh7a1, gabrb2a

## gamma-aminobutyric acid catabolic process (GO:0009450)
Genes: dlx1a, dlx5a, dlx2a, dlx6a, aldh7a1, gabrb2a

## gamma-aminobutyric acid signaling pathway (GO:0007214)
Genes: met, fgf19, fgf16, mib1

## gene silencing (GO:0016458)
Genes: foxq1a, ahr2, zbtb16a, foxq1b, rfng, sgca, rac3b

## glial cell fate determination (GO:0007403)
Genes: neurod1, ptch1, neurog1, shha, foxd3, notch1a, erbb3a, erbb2

## glial cell migration (GO:0008347)
Genes: sox10, rock2a, dync1h1, tgfb1a, prnpa, chd7, znf16l, slc7a7

## gliogenesis (GO:0042063)
Genes: sim1a, her2, her8a, olig2, rbpja, kmt2a, notch1a

## glomerular basement membrane development (GO:0032836)
Genes: nostrin, myh9a, slc43a1a, p4ha2, npnta, nphs1

## glomerular capillary formation (GO:0072104)
Genes: nostrin, irx1b, pals1a, myh9a, slc43a1a, glcci1a, mnx2b, tmem234

## gluconeogenesis (GO:0006094)
Genes: dio2, socs1a, stk11, dio3b, dio1

## glyceraldehyde-3-phosphate biosynthetic process (GO:0046166)
Genes: nme2b.2, myog, gapdh, lingo1b, pkz, eif2a, mstnb

## glycine transport (GO:0015816)
Genes: gatm, slc6a5, gamt, slc6a9

## glycogen biosynthetic process (GO:0005978)
Genes: gaa, eng, gsk3ba, jdp2b, vhl

## glycogen metabolic process (GO:0005977)
Genes: gaa, eng, gsk3ba, jdp2b, vhl

## glycoprotein transport (GO:0034436)
Genes: abcb10, 192346, aqp1a.1, olfm1a, olfm1b, fgf23

## glycosaminoglycan biosynthetic process (GO:0006024)
Genes: gja1b, sema3d, vegfaa, hapln1a, cemip2

## glycosaminoglycan catabolic process (GO:0006027)
Genes: gja1b, sema3d, vegfaa, hapln1a, cemip2

## gonad morphogenesis (GO:0035262)
Genes: ar, fgf24, cyp19a1b, greb1, cyp19a1a

## granulocyte chemotaxis (GO:0071621)
Genes: dre-mir-722, gnb1a, rac2, cxcl18b, cxcr2

## granulocyte differentiation (GO:0030851)
Genes: mir223, cebp1, cebpa, myb, ak2, rac2, usb1, furina

## growth hormone secretion (GO:0030252)
Genes: lepa, cxcr4b, cxcl12a, nsfa, lepb, lepr, ghrl

## guanine metabolic process (GO:0046098)
Genes: dnmbp, 192346, ctnnb1, elmo1, gbf1, net1

## hair cell differentiation (GO:0035315)
Genes: dre-mir-183, kremen1, lpar6, tfap2a, prps1a, mitfa, sox3, sox2

## head morphogenesis (GO:0060323)
Genes: 192346, vegfaa, cyp26b1, gdf6a, cfdp1

## heart jogging (GO:0003146)
Genes: klf8, dand5, spaw

## hematopoietic stem cell migration (GO:0035701)
Genes: csf3a, 192346, klf6a, mmp2, mmp9, cnr2, selp

## heme oxidation (GO:0006788)
Genes: atp5if1a, nfe2l2b, 192346, blvrb, xgb, blvra, hmox1a

## heparan sulfate proteoglycan biosynthetic process (GO:0015012)
Genes: dre-mir-143-1, gpc4, sdc2, wnt5b, tbx16, fgf2, sdc4, scube1

## heparan sulfate proteoglycan biosynthetic process, polysaccharide chain biosynthetic process (GO:0015014)
Genes: wnt8a, ctnnb1, fgf8a, gsk3ba, sulf2b, sulf1, sulf2a, hs2st1a

## heparan sulfate proteoglycan catabolic process (GO:0030200)
Genes: dre-mir-143-1, gpc4, sdc2, wnt5b, tbx16, fgf2, sdc4, scube1

## heparan sulfate proteoglycan metabolic process (GO:0030201)
Genes: dre-mir-143-1, gpc4, sdc2, wnt5b, tbx16, fgf2, sdc4, scube1

## hepatic duct development (GO:0061011)
Genes: vps18, sox32, hdac1, trappc11, fgf10a, nf2b, sox9b

## hepatoblast differentiation (GO:0061017)
Genes: zfyve9a, mir122, tbx2b, nr5a2, epas1b, leg1.1, id2a

## hindbrain formation (GO:0021576)
Genes: gbx2, rfng, rnf152, sgca, rac3b

## hindbrain maturation (GO:0021578)
Genes: tfap2a, dlx1a, dlx2a, bmp7a, gsk3ba, gli1, kirrel2, rest

## hindbrain morphogenesis (GO:0021575)
Genes: gbx2, brd2a, rfng, sgca, rac3b


Collection: GO Biological Process GeneRIF
